Organism: Homo sapiens
Source: miEAA, GO Annotations indirect mature

microRNAs (550):
hsa-miR-6734-3p, hsa-miR-421, hsa-miR-6789-5p, hsa-miR-22-3p, hsa-miR-122b-3p, hsa-miR-1260b, hsa-miR-6849-3p, hsa-miR-6844, hsa-miR-502-3p, hsa-miR-23b-3p, hsa-miR-548x-3p, hsa-miR-425-3p, hsa-miR-190a-5p, hsa-miR-939-3p, hsa-miR-34b-5p, hsa-miR-513a-3p, hsa-miR-4294, hsa-miR-6715b-3p, hsa-miR-7703, hsa-miR-656-3p, hsa-miR-3646, hsa-miR-16-5p, hsa-miR-6807-5p, hsa-miR-491-5p, hsa-miR-23c,
hsa-miR-328-3p, hsa-miR-485-5p, hsa-miR-324-3p, hsa-miR-548e-3p, hsa-miR-193b-5p, hsa-miR-1285-3p, hsa-miR-651-3p, hsa-miR-4646-3p, hsa-miR-7-5p, hsa-miR-6747-3p, hsa-miR-494-5p, hsa-miR-548j-3p, hsa-miR-372-5p, hsa-miR-5009-3p, hsa-miR-4710, hsa-miR-449c-5p, hsa-miR-4743-3p, hsa-miR-6756-3p, hsa-miR-5696, hsa-miR-6872-3p, hsa-miR-206, hsa-miR-3660, hsa-miR-24-3p, hsa-miR-4695-5p, hsa-miR-6720-5p,
hsa-miR-5194, hsa-miR-23a-3p, hsa-miR-4252, hsa-miR-422a, hsa-miR-548ax, hsa-miR-648, hsa-miR-342-3p, hsa-miR-4770, hsa-miR-6824-3p, hsa-miR-3191-5p, hsa-miR-6867-5p, hsa-miR-6894-5p, hsa-miR-1267, hsa-miR-504-3p, hsa-miR-4472, hsa-miR-6805-3p, hsa-miR-193b-3p, hsa-miR-577, hsa-miR-3133, hsa-let-7c-3p, hsa-miR-221-5p, hsa-miR-1909-5p, hsa-miR-214-5p, hsa-miR-98-5p, hsa-miR-8076,
hsa-miR-6805-5p, hsa-miR-520g-3p, hsa-miR-4652-3p, hsa-miR-548f-5p, hsa-miR-519b-5p, hsa-miR-1256, hsa-miR-125b-2-3p, hsa-miR-107, hsa-miR-6875-3p, hsa-miR-4793-3p, hsa-miR-6763-3p, hsa-miR-129-5p, hsa-miR-6734-5p, hsa-miR-5088-3p, hsa-miR-27b-3p, hsa-miR-4258, hsa-miR-450b-5p, hsa-miR-4701-3p, hsa-miR-5585-5p, hsa-miR-139-5p, hsa-miR-556-3p, hsa-miR-20a-3p, hsa-miR-143-3p, hsa-miR-5697, hsa-miR-552-3p,
hsa-miR-409-5p, hsa-miR-4698, hsa-miR-6735-5p, hsa-miR-26a-5p, hsa-miR-3158-5p, hsa-miR-331-3p, hsa-miR-374c-5p, hsa-miR-6859-3p, hsa-miR-6881-3p, hsa-miR-410-5p, hsa-miR-5196-3p, hsa-miR-195-5p, hsa-miR-3185, hsa-miR-1245a, hsa-miR-617, hsa-miR-6504-3p, hsa-miR-30c-5p, hsa-miR-185-3p, hsa-miR-3919, hsa-miR-4802-5p, hsa-miR-30b-5p, hsa-miR-495-3p, hsa-miR-4278, hsa-miR-122b-5p, hsa-let-7b-5p,
hsa-miR-519c-5p, hsa-miR-576-5p, hsa-miR-3928-3p, hsa-miR-1260a, hsa-miR-6856-5p, hsa-miR-4428, hsa-miR-548ar-3p, hsa-miR-6500-3p, hsa-miR-4633-5p, hsa-miR-4478, hsa-miR-5692a, hsa-miR-7-2-3p, hsa-miR-363-3p, hsa-miR-26b-5p, hsa-miR-130a-5p, hsa-miR-767-3p, hsa-miR-4489, hsa-miR-6837-3p, hsa-miR-7112-3p, hsa-miR-548bb-3p, hsa-miR-455-3p, hsa-miR-4301, hsa-miR-616-5p, hsa-miR-32-5p, hsa-miR-204-5p,
hsa-miR-6813-5p, hsa-miR-17-5p, hsa-miR-4318, hsa-miR-5003-3p, hsa-miR-25-3p, hsa-miR-548a-3p, hsa-miR-520d-5p, hsa-miR-574-5p, hsa-miR-6886-3p, hsa-miR-371b-5p, hsa-miR-497-3p, hsa-miR-508-5p, hsa-miR-298, hsa-miR-6071, hsa-miR-548aj-5p, hsa-miR-615-3p, hsa-miR-324-5p, hsa-miR-548aj-3p, hsa-miR-6879-5p, hsa-miR-138-2-3p, hsa-miR-520h, hsa-miR-655-3p, hsa-miR-15a-5p, hsa-miR-1-3p, hsa-miR-6740-3p,
hsa-miR-181a-5p, hsa-miR-1915-5p, hsa-miR-4457, hsa-miR-365a-3p, hsa-miR-4722-5p, hsa-miR-4526, hsa-miR-10a-5p, hsa-miR-744-5p, hsa-miR-27a-5p, hsa-miR-335-3p, hsa-miR-3688-3p, hsa-miR-367-3p, hsa-miR-6755-3p, hsa-miR-548an, hsa-miR-93-5p, hsa-miR-188-3p, hsa-miR-8062, hsa-miR-3915, hsa-miR-6764-5p, hsa-miR-765, hsa-miR-4729, hsa-miR-873-5p, hsa-miR-888-3p, hsa-miR-6719-3p, hsa-miR-592,
hsa-miR-6890-3p, hsa-miR-941, hsa-miR-30e-5p, hsa-miR-494-3p, hsa-miR-373-5p, hsa-miR-21-3p, hsa-miR-369-3p, hsa-miR-100-5p, hsa-miR-1914-3p, hsa-miR-500a-5p, hsa-miR-186-5p, hsa-miR-935, hsa-miR-3609, hsa-miR-589-3p, hsa-miR-518f-5p, hsa-miR-548at-5p, hsa-miR-153-5p, hsa-miR-1297, hsa-miR-106b-3p, hsa-miR-20a-5p, hsa-miR-15b-5p, hsa-miR-1915-3p, hsa-miR-548ae-3p, hsa-miR-548d-3p, hsa-miR-3912-3p,
hsa-miR-3929, hsa-miR-30a-5p, hsa-miR-197-3p, hsa-miR-544a, hsa-miR-181d-5p, hsa-miR-6888-5p, hsa-miR-612, hsa-miR-548ac, hsa-let-7e-5p, hsa-miR-6728-3p, hsa-miR-33a-5p, hsa-miR-548z, hsa-miR-760, hsa-miR-192-5p, hsa-miR-6721-5p, hsa-miR-548aq-3p, hsa-miR-423-5p, hsa-miR-487a-3p, hsa-miR-3681-3p, hsa-miR-6830-3p, hsa-miR-548f-3p, hsa-miR-373-3p, hsa-miR-6782-5p, hsa-miR-125b-5p, hsa-miR-5691,
hsa-miR-190a-3p, hsa-miR-26b-3p, hsa-miR-410-3p, hsa-miR-510-5p, hsa-miR-7111-3p, hsa-miR-4649-3p, hsa-miR-7-1-3p, hsa-miR-503-5p, hsa-miR-6830-5p, hsa-miR-6828-3p, hsa-miR-4437, hsa-miR-182-5p, hsa-miR-5582-5p, hsa-miR-7154-3p, hsa-miR-3155b, hsa-miR-6840-3p, hsa-let-7a-5p, hsa-miR-371a-5p, hsa-miR-378c, hsa-miR-3973, hsa-let-7c-5p, hsa-miR-548az-3p, hsa-miR-5011-5p, hsa-miR-6771-3p, hsa-miR-4784,
hsa-miR-8485, hsa-miR-5087, hsa-miR-3200-3p, hsa-miR-7160-5p, hsa-miR-676-3p, hsa-miR-29b-3p, hsa-miR-4689, hsa-miR-1827, hsa-miR-362-3p, hsa-miR-548h-3p, hsa-miR-181c-5p, hsa-miR-518e-5p, hsa-miR-196a-3p, hsa-miR-323b-5p, hsa-miR-4477a, hsa-miR-331-5p, hsa-miR-877-3p, hsa-miR-423-3p, hsa-miR-6736-5p, hsa-miR-99b-5p, hsa-miR-7113-5p, hsa-miR-135a-3p, hsa-miR-3192-3p, hsa-miR-183-5p, hsa-miR-590-3p,
hsa-miR-661, hsa-miR-548g-5p, hsa-miR-335-5p, hsa-miR-329-3p, hsa-miR-4259, hsa-miR-4685-5p, hsa-miR-6806-5p, hsa-miR-7158-5p, hsa-miR-1248, hsa-miR-942-5p, hsa-miR-1271-5p, hsa-miR-6789-3p, hsa-miR-3156-3p, hsa-miR-766-5p, hsa-miR-3160-3p, hsa-miR-6738-5p, hsa-miR-6824-5p, hsa-miR-542-3p, hsa-miR-6085, hsa-miR-4678, hsa-miR-6083, hsa-let-7a-2-3p, hsa-miR-137-3p, hsa-miR-4693-5p, hsa-miR-6727-3p,
hsa-miR-7843-3p, hsa-miR-218-1-3p, hsa-miR-149-5p, hsa-miR-3667-3p, hsa-miR-3156-5p, hsa-miR-4483, hsa-miR-6741-5p, hsa-miR-5586-5p, hsa-miR-6848-5p, hsa-miR-513b-5p, hsa-miR-3606-3p, hsa-miR-2909, hsa-miR-548as-3p, hsa-miR-6729-5p, hsa-miR-484, hsa-miR-29a-3p, hsa-miR-1257, hsa-miR-6742-5p, hsa-miR-127-5p, hsa-miR-29b-2-5p, hsa-miR-6715a-3p, hsa-miR-4762-3p, hsa-miR-412-3p, hsa-miR-215-5p, hsa-miR-485-3p,
hsa-miR-524-5p, hsa-miR-522-5p, hsa-miR-330-3p, hsa-miR-4782-3p, hsa-miR-3614-5p, hsa-miR-181b-5p, hsa-miR-216a-3p, hsa-miR-125a-5p, hsa-miR-4283, hsa-miR-653-5p, hsa-miR-802, hsa-miR-3151-5p, hsa-miR-16-2-3p, hsa-miR-1468-3p, hsa-miR-7977, hsa-miR-505-3p, hsa-miR-221-3p, hsa-miR-4261, hsa-miR-125a-3p, hsa-miR-6124, hsa-miR-518d-5p, hsa-miR-4786-3p, hsa-miR-1301-3p, hsa-miR-940, hsa-miR-4651,
hsa-miR-4447, hsa-miR-27a-3p, hsa-miR-185-5p, hsa-miR-1278, hsa-miR-7843-5p, hsa-miR-548am-3p, hsa-miR-558, hsa-miR-3166, hsa-miR-128-3p, hsa-miR-222-3p, hsa-miR-1262, hsa-miR-3140-5p, hsa-miR-4465, hsa-miR-99a-5p, hsa-miR-6884-5p, hsa-miR-30e-3p, hsa-miR-5195-5p, hsa-miR-3202, hsa-miR-4768-3p, hsa-miR-6717-5p, hsa-miR-224-5p, hsa-miR-1226-3p, hsa-miR-4649-5p, hsa-miR-6832-3p, hsa-miR-519a-5p,
hsa-miR-5590-5p, hsa-miR-571, hsa-miR-338-5p, hsa-miR-10b-5p, hsa-miR-142-3p, hsa-miR-18a-5p, hsa-miR-501-5p, hsa-miR-202-5p, hsa-miR-6758-5p, hsa-miR-495-5p, hsa-miR-1205, hsa-miR-5688, hsa-miR-548ao-5p, hsa-miR-320a-3p, hsa-miR-30d-5p, hsa-miR-4486, hsa-miR-6780a-3p, hsa-miR-6846-5p, hsa-miR-6129, hsa-miR-31-5p, hsa-miR-148a-3p, hsa-miR-196b-3p, hsa-miR-874-5p, hsa-miR-3127-3p, hsa-miR-659-3p,
hsa-miR-548ah-5p, hsa-miR-4726-3p, hsa-miR-5189-5p, hsa-miR-4632-5p, hsa-miR-132-3p, hsa-miR-92a-3p, hsa-miR-6837-5p, hsa-miR-636, hsa-miR-3176, hsa-miR-4325, hsa-miR-513c-3p, hsa-miR-3941, hsa-miR-6512-3p, hsa-miR-4722-3p, hsa-miR-3613-3p, hsa-miR-4282, hsa-miR-8079, hsa-miR-6893-5p, hsa-miR-8069, hsa-miR-154-5p, hsa-miR-4642, hsa-miR-4769-3p, hsa-miR-548m, hsa-miR-6860, hsa-miR-4487,
hsa-miR-608, hsa-miR-6764-3p, hsa-miR-603, hsa-miR-6858-5p, hsa-miR-5582-3p, hsa-miR-652-3p, hsa-miR-1303, hsa-miR-218-5p, hsa-miR-6515-3p, hsa-miR-34a-5p, hsa-miR-18a-3p, hsa-miR-892a, hsa-miR-4433a-5p, hsa-miR-3163, hsa-miR-548ah-3p, hsa-miR-1226-5p, hsa-miR-613, hsa-miR-4262, hsa-miR-92b-3p, hsa-miR-378a-3p, hsa-miR-766-3p, hsa-miR-4790-3p, hsa-miR-383-3p, hsa-miR-4644, hsa-miR-124-3p,
hsa-miR-34b-3p, hsa-miR-6738-3p, hsa-miR-3064-3p, hsa-miR-6088, hsa-miR-3664-3p, hsa-miR-548x-5p, hsa-miR-6514-3p, hsa-miR-103a-2-5p, hsa-miR-493-5p, hsa-miR-4433b-5p, hsa-miR-1324, hsa-miR-6876-5p, hsa-miR-489-3p, hsa-miR-520c-5p, hsa-miR-1293, hsa-miR-532-5p, hsa-miR-6834-5p, hsa-miR-1184, hsa-miR-597-5p, hsa-miR-4711-3p, hsa-miR-1277-5p, hsa-miR-8067, hsa-miR-1197, hsa-miR-6730-3p, hsa-miR-3934-5p,
hsa-miR-2682-5p, hsa-miR-1910-3p, hsa-miR-382-3p, hsa-miR-375-3p, hsa-miR-4433a-3p, hsa-miR-6851-3p, hsa-miR-21-5p, hsa-miR-320b, hsa-miR-141-5p, hsa-miR-4306, hsa-miR-3187-5p, hsa-miR-1252-3p, hsa-miR-1296-5p, hsa-miR-17-3p, hsa-miR-4711-5p, hsa-miR-6508-5p, hsa-miR-539-5p, hsa-miR-4742-5p, hsa-miR-526a-5p, hsa-miR-4436b-3p, hsa-miR-769-3p, hsa-miR-153-3p, hsa-miR-4687-3p, hsa-miR-4708-5p, hsa-miR-6811-3p,
hsa-miR-3678-5p, hsa-miR-4524b-3p, hsa-miR-3194-3p, hsa-miR-3155a, hsa-miR-4762-5p, hsa-miR-190b-5p, hsa-miR-6754-3p, hsa-miR-511-5p, hsa-let-7g-3p, hsa-miR-877-5p, hsa-miR-4476, hsa-miR-3150b-3p, hsa-miR-4777-5p, hsa-miR-8063, hsa-miR-665, hsa-miR-3184-5p, hsa-miR-7151-3p, hsa-miR-545-3p, hsa-miR-195-3p, hsa-miR-6808-5p, hsa-miR-523-5p, hsa-miR-6511a-5p, hsa-miR-1228-3p, hsa-miR-96-5p, hsa-miR-6831-3p

microRNA set: ribosome (GO:0005840)
